ZIC4 (Zic family zinc finger 4)
Homo sapiens, DoRothEA, low-confidence levels D and E

Confidence scale: A (highest, curated) to E (lowest, predicted from motifs or co-expression)

Confidence E, positive mode of regulation (476):
SUSD2, CLN8, PAPLN, GPR27, TSSC4, MB, GABRG2, CACHD1, BAZ1A, ANKS1B, DENND4C, CDAN1, KRTAP10-4, MCF2L, CDC34, ANAPC2, RER1, AQP4, SYT6, TSPEAR, FGFRL1, APAF1, SYNGR3, OPALIN, GSN,
GLB1L3, GPLD1, KRTAP10-9, ADGRA2, SPOCK3, EIF4E3, RAB11FIP5, REPIN1, CCL24, MLX, VASH1, CTCFL, LITAF, CCNI2, COL9A1, CEMIP2, BEX3, KCNIP4, KCNQ2, OVOL3, MSRB1, IGFALS, KRTAP10-11, STARD3, CPEB2,
S100A3, SLC15A3, ZDHHC9, CALN1, ARNT2, ATP1A3, FAM47E, IRF5, SLC16A2, WDR86, NAA35, TTC39A, VEZF1, FOXRED1, POMGNT1, OLFM3, TRPM5, ID2, TNNC2, JARID2, KMT5B, IRF8, NYAP1, GABRG1, CHD4,
ZNF668, NBEA, EDAR, LIMS2, GATA2, RHOB, UNCX, TTC9B, DBN1, BARHL2, ALX3, DPEP1, MOBP, TBPL1, WDR25, FMC1, SNCB, PRKAR1B, KCNJ10, TACC1, TGIF2, NEFL, CDH2, VSTM2A, LRRC8A,
ANKRD17, CAMK2B, ZNF598, CELF5, C7orf33, NELL1, PGM2, MUC6, R3HDM2, RXRB, GAD2, KLF16, RASL12, ARID3A, KLF13, KRTAP10-7, ANKRD13D, VGF, ST6GALNAC6, SMIM10L2A, C2orf72, FOXN3, KRT73, PANX2, GYG2,
DUSP4, PLEC, CBLN1, RAPGEFL1, DOCK3, ABRAXAS2, COL2A1, SH3RF3, ST8SIA3, ADORA2B, OBSL1, CARHSP1, PHF19, HSD11B2, NFATC4, RPL3L, ELOVL5, ACADS, TYRO3, NDRG4, SEMA6C, COL20A1, RBFOX1, FSTL5, CACNG7,
ZSCAN1, MAPDA, TMEFF2, VAPA, NOTUM, CCDC71, MYO15A, PNKD, GABRA5, VWA5B2, CARS2, ISLR2, GRIK4, PTK2B, PLP1, DHCR7, ETV5, TUBB3, ATP6V1B1, FAM114A1, ZNF646, DGKQ, LAMC3, HEMK1, CA10,
POPDC2, MED30, PFKFB3, RANBP10, WNT16, C6orf120, UBL4A, SMAD9, KCNH2, TLE5, CACNA1G, WDR27, DNM1L, PRR35, MAPKBP1, ZSWIM7, SETD7, OLIG1, CKM, NPTX1, ZIC5, APLF, KCNK2, AHRR, ZMYND15,
DOCK8, LHX1, FASN, TAFA5, STMN4, AGAP1, TOMM20L, PHF8, DUSP15, KRTAP10-3, SLC41A1, OAT, ZBTB7C, DGLUCY, NR2F1, ITGB8, COL7A1, TOB2, NCLN, KYAT1, PRKAG2, ZNF200, AMER2, KREMEN1, HERC2,
KRTAP10-6, GRHL1, ZC3H4, USH1G, INA, STMN2, GLUD1, WNT3A, ABL1, KCNQ1, STK26, EMILIN3, STK32C, MT1F, GABRA1, NACC1, MLLT6, TBC1D1, KRTAP10-12, OPTN, VWA8, PDE8B, CLVS2, ARK2C, RNF130,
COASY, CASP6, GMEB2, ABHD12B, CD8A, C1QTNF8, PTCH2, COL18A1, TBL1XR1, OBSCN, KIF13B, SLC17A6, ZIC1, FAM89A, RPH3A, ZHX1, ITSN1, FLNC, DCT, TBCCD1, NKX6-1, MESP1, GRIN1, MMP15, HMX3,
STX1B, PPP1R12C, SSBP4, ESPL1, LRRC27, GABRA6, SLC8A2, CHD5, CCK, PPP1R3A, ZNF512B, GLB1L2, EIF4G3, ACSL1, SNX14, CTXN1, GNG4, DNAJC28, ZSCAN31, ADGRE2, SPIRE2, SRGAP2, HTR2C, AADAT, TSNAXIP1,
SNAP25, NKX1-2, DDI2, SLC25A45, DYNLL2, KRTCAP2, HLF, PELI3, TCF3, PARP10, ZNF382, NAV1, GRIA2, TTLL9, GALNT9, MSMP, MYBPC1, GDNF, IL27, RFX3, ATP1A2, COIL, PLAAT1, CGB7, FMC1-LUC7L2,
GRIK3, MGAT1, SMAD7, LOXL4, SHBG, NHS, NABP2, DCDC2, SPAG4, SETD2, LRRC15, CYS1, SHROOM2, ACTA1, MYL1, MMP17, TRIM46, SSNA1, STAT5A, SLC29A2, SERTAD2, NSD2, SHFL, MTF2, TMEM151B,
CHMP2A, TMSB10, CRACDL, SOX18, ENDOG, CYBA, RAB26, RNF11, SHLD2, FOXN1, SPAG9, IRX1, SRGAP2B, FAM117B, MEGF10, MYH2, SYNPR, DOCK6, BEX4, HES3, NEUROD1, ZFP36L2, SAT2, RASL11B, FSCN3,
FAM47E-STBD1, GFI1, ANXA5, ASCL5, ZHX1-C8orf76, DNAJB2, LRP3, PRR22, NFIA, CMTM2, POU3F3, KCNH3, MEMO1, KLHL29, ARHGEF10L, CCDC3, CERK, ATP2B2, CLCNKB, OSBPL5, WDR90, ALG9, PVALB, KCNJ9, RORC,
RPL18A, GPR108, MLC1, ELAVL3, LRRC4B, WSCD1, ATP2A3, CBFB, UBTF, ATP4B, SIM1, GFAP, CPLX2, NEDD1, TEDC2, ZNF232, PABPC5, DNMT3L, ANK1, FAM120C, JPH3, SRCIN1, RUSC1, EEF1D, HIP1R,
FLAD1, MYT1, MYOM3, KLF11, NHSL3, ACTB, THEM4, SEMA4B, WHR1, DPYSL5, ACTR3C, DDX3X, CXCL16, MUSTN1, CCDC136, CENPO, FCHO1, SUV39H2, SCG3, ARHGAP22, CEBPG, FBXO41, SDC3, GRIN3B, GRIA4,
PRMT2, CCDC154, GNAL, TLR9, FABP7, GAS7, KCNJ3, BAMBI, COL23A1, ETV4, ZIC2, TDRP, ECPAS, CNTNAP4, FUT9, SLC12A5, PGGHG, EPS8L1, SSTR5, WASF3, ARPP21, GRM4, CD59, UHRF1, PSMD6,
CSK
